Language Development Disorders
Rattus norvegicus, Rat Genome Database disease ontology annotations

Conditions characterized by language abilities (comprehension and expression of speech and writing) that are below the expected level for a given age, generally in the absence of an intellectual impairment. These conditions may be associated with DEAFNESS; BRAIN DISEASES; MENTAL DISORDERS; or environmental factors.

Identifier: DOID:9005466
Synonyms: Central Auditory Processing Disorder; Developmental Disorder, Speech or Language; Developmental Language Disorder; developmental language disorders; Language Delay; Language Delays
Parent terms: is a Developmental Disease; is a language disorder
Child terms with annotated genes: guanidinoacetate methyltransferase deficiency (1); specific language impairment (2); ReNU syndrome (1); developmental delay, hypotonia, and impaired language (1); neurodevelopmental disorder with language delay and seizures (1); neurodevelopmental disorder with hypotonia, language delay, and skeletal defects with or without seizures (2); Snijders Blok-Campeau syndrome (1); Guillouet-Gordon syndrome (1); neurodevelopmental disorder with poor or absent speech, dysmorphic facies, and behavioral abnormalities (1); intellectual developmental disorder with hypotonia, impaired speech, and dysmorphic facies (1); intellectual developmental disorder with autistic features and language delay, with or without seizures (1); speech-language disorder-1 (3); intellectual disability-severe speech delay-mild dysmorphism syndrome (1); NEURODEVELOPMENTAL DISORDER WITH HYPOTONIA, SEIZURES, AND ABSENT LANGUAGE (3); LANGUAGE DELAY AND ATTENTION DEFICIT-HYPERACTIVITY DISORDER/COGNITIVE IMPAIRMENT WITH OR WITHOUT CARDIAC ARRHYTHMIA (1); Neurodevelopmental Disorder with Seizures and Speech and Walking Impairment (1); Intellectual Developmental Disorder with Seizures and Language Delay (1); LI-GHORBANI-WEISZ-HUBSHMAN SYNDROME (1); Neurodevelopmental Disorder with Speech Impairment and with or without Seizures (1); NEURODEVELOPMENTAL DISORDER WITH HYPOTONIA AND GROSS MOTOR AND SPEECH DELAY (1); Intellectual Developmental Disorder with Autism and Speech Delay (1); Intellectual Developmental Disorder with Speech Delay and Axonal Peripheral Neuropathy (1); NEURODEVELOPMENTAL DISORDER WITH LANGUAGE IMPAIRMENT AND BEHAVIORAL ABNORMALITIES (1); Developmental Delay, Language Impairment, and Ocular Abnormalities (1); CATARACTS, SPASTIC PARAPARESIS, AND SPEECH DELAY (1); INTELLECTUAL DEVELOPMENTAL DISORDER WITH LANGUAGE IMPAIRMENT AND EARLY-ONSET DOPA-RESPONSIVE DYSTONIA-PARKINSONISM (1); Neurodevelopmental Disorder and Language Delay with or Without Structural Brain Abnormalities (1); Neurodevelopmental Disorder with Facial Dysmorphism, Absent Language, and Pseudo-Pelger-Huet Anomaly (1); Luscan-Lumish Syndrome (1); NEURODEVELOPMENTAL DISORDER WITH LANGUAGE DELAY AND VARIABLE COGNITIVE ABNORMALITIES (1); Intellectual Developmental Disorder with Speech Delay, Autism, and Dysmorphic Facies (1); Neurodevelopmental Disorder with Microcephaly, Impaired Language, Epilepsy, and Gait Abnormalities (1); INTELLECTUAL DEVELOPMENTAL DISORDER WITH SPEECH DELAY, DYSMORPHIC FACIES, AND T-CELL ABNORMALITIES (1); Intellectual Developmental Disorder with Macrocephaly, Seizures, and Speech Delay (2); NEURODEVELOPMENTAL DISORDER WITH SPEECH OR VISUAL IMPAIRMENT AND BRAIN HYPOMYELINATION (1)
Evidence codes: ISO sequence orthology

Genes annotated directly (87):
- Acsl4 (acyl-CoA synthetase long-chain family member 4): ISO from ClinVar PMID:25741868
- Actb (actin, beta): ISO from ClinVar PMID:25741868
- Afg3l2 (AFG3 like matrix AAA peptidase subunit 2): ISO from ClinVar PMID:25741868
- Ago2 (argonaute RISC catalytic component 2): ISO from ClinVar PMID:25741868
- Ankk1 (ankyrin repeat and kinase domain containing 1): ISO PMID:23691092
- Ankrd11 (ankyrin repeat domain 11): ISO from ClinVar PMID:25741868
- Arcn1 (archain 1 coat protein complex I subunit delta): ISO from ClinVar PMID:25741868
- Arid1b (AT-rich interaction domain 1B): ISO from ClinVar PMID:17576681
- Atp1a2 (ATPase Na+/K+ transporting subunit alpha 2): ISO from ClinVar PMID:25741868
- Atp5f1a (ATP synthase F1 subunit alpha): ISO from ClinVar PMID:23599390
- Auts2 (activator of transcription and developmental regulator AUTS2): ISO from ClinVar PMID:25741868
- B9d1 (B9 domain containing 1): ISO from ClinVar PMID:17576681
- Bcl11a (BCL11 transcription factor A): ISO from CTD PMID:27120335
- Bptf (bromodomain PHD finger transcription factor): ISO from ClinVar PMID:28942966
- Cacna1a (calcium voltage-gated channel subunit alpha1 A): ISO from ClinVar PMID:11439943
- Cdk19 (cyclin-dependent kinase 19): ISO from ClinVar PMID:25741868
- Chd8 (chromodomain helicase DNA binding protein 8): ISO from ClinVar PMID:25741868
- Cntnap2 (contactin associated protein 2): ISO from CTD PMID:20157312
- Crebbp (CREB binding lysine acetyltransferase): ISO from ClinVar PMID:25741868
- Ctcf (CCCTC-binding factor): ISO from ClinVar PMID:25741868
- Cul4b (cullin 4B): ISO from ClinVar PMID:25741868
- Dars2 (aspartyl-tRNA synthetase 2 (mitochondrial)): ISO from ClinVar PMID:16199547
- Dll1 (delta like canonical Notch ligand 1): ISO from ClinVar PMID:25741868
- Dpyd (dihydropyrimidine dehydrogenase): ISO from CTD PMID:21114665
- Drd2 (dopamine receptor D2): ISO PMID:23691092
- Dync1h1 (dynein cytoplasmic 1 heavy chain 1): ISO from ClinVar PMID:25741868
- Ebf3 (EBF transcription factor 3): ISO from ClinVar PMID:25741868
- Emc1 (ER membrane protein complex subunit 1): ISO from ClinVar PMID:25741868
- Ep300 (EP300 lysine acetyltransferase): ISO from ClinVar PMID:25741868
- Erf (Ets2 repressor factor): ISO from CTD PMID:23354439
- Ezh1 (enhancer of zeste 1 polycomb repressive complex 2 subunit): ISO from ClinVar PMID:25741868
- Fam177a1 (family with sequence similarity 177, member A1): ISO from ClinVar PMID:25741868
- Fasn (fatty acid synthase): ISO from ClinVar PMID:25741868
- Fktn (fukutin): ISO from ClinVar PMID:10545611
- Foxp2 (forkhead box P2): ISO from CTD PMID:27120335
- Frmd5 (FERM domain containing 5): ISO from ClinVar PMID:25741868
- Gnb1 (G protein subunit beta 1): ISO from ClinVar PMID:25741868
- Grin2a (glutamate ionotropic receptor NMDA type subunit 2A): ISO from CTD PMID:23933820
- Hnmt (histamine N-methyltransferase): ISO from CTD PMID:33310825
- Igf1r (insulin-like growth factor 1 receptor): ISO from ClinVar PMID:25741868
- Itsn1 (intersectin 1): ISO from ClinVar PMID:25741868
- Kcna2 (potassium voltage-gated channel subfamily A member 2): ISO from CTD PMID:25751627
- Kcnb1 (potassium voltage-gated channel subfamily B member 1): ISO from ClinVar PMID:25164438
- Kmt2e (lysine methyltransferase 2E): ISO from ClinVar PMID:25741868
- Kynu (kynureninase): ISO from ClinVar PMID:25741868
- Mecp2 (methyl CpG binding protein 2): ISO from ClinVar PMID:10767337
- Med12 (mediator complex subunit 12): ISO from ClinVar PMID:25741868
- Mef2c (myocyte enhancer factor 2C): ISO from ClinVar PMID:25741868
- Megf8 (multiple EGF-like-domains 8): ISO from ClinVar PMID:25741868
- Meis2 (Meis homeobox 2): ISO from ClinVar PMID:25741868
- Mn1 (MN1 proto-oncogene, transcriptional regulator): ISO from ClinVar PMID:31834374
- Mrtfb (myocardin related transcription factor B): ISO from ClinVar PMID:25741868
- Mthfr (methylenetetrahydrofolate reductase): ISO from ClinVar PMID:25741868
- Nemf (nuclear export mediator factor): ISO from ClinVar PMID:25741868
- Nf1 (neurofibromin 1): ISO from ClinVar PMID:23913538
- Nrxn1 (neurexin 1): ISO from CTD PMID:20157312
- Nrxn2 (neurexin 2): ISO from ClinVar PMID:21424692
- Ogt (O-linked N-acetylglucosamine (GlcNAc) transferase): ISO from ClinVar PMID:25741868
- Opa1 (OPA1, mitochondrial dynamin like GTPase): ISO from ClinVar PMID:17722006
- Pah (phenylalanine hydroxylase): ISO from ClinVar PMID:11486900
- Pak3 (p21 (RAC1) activated kinase 3): ISO from ClinVar PMID:25741868
- Pign (phosphatidylinositol glycan anchor biosynthesis, class N): ISO from ClinVar PMID:24253414
- Ppm1d (protein phosphatase, Mg2+/Mn2+ dependent, 1D): ISO from ClinVar PMID:25741868
- Pten (phosphatase and tensin homolog): ISO from CTD PMID:9286463
- Puf60 (poly-U binding splicing factor 60): ISO from ClinVar PMID:25741868
- Reln (reelin): ISO from ClinVar PMID:25741868
- Rere (arginine-glutamic acid dipeptide repeats): ISO from ClinVar PMID:25741868
- Rps6ka3 (ribosomal protein S6 kinase A3): ISO from ClinVar PMID:25741868
- Runx1t1 (RUNX1 partner transcriptional co-repressor 1): ISO from ClinVar PMID:25741868
- Scn2a (sodium voltage-gated channel alpha subunit 2): ISO from ClinVar PMID:25741868
- Scn8a (sodium voltage-gated channel alpha subunit 8): ISO from ClinVar PMID:28492532
- Setbp1 (SET binding protein 1): ISO from CTD PMID:25217958
- Shank3 (SH3 and multiple ankyrin repeat domains 3): ISO from CTD PMID:16284256
- Sin3a (SIN3 transcription regulator family member A): ISO from ClinVar PMID:25741868
- Slc22a5 (solute carrier family 22 member 5): ISO from ClinVar PMID:23430869
- Slc2a1 (solute carrier family 2 member 1): ISO from ClinVar PMID:21555602
- Smpd4 (sphingomyelin phosphodiesterase 4): ISO from ClinVar PMID:25741868
- Snapc4 (small nuclear RNA activating complex, polypeptide 4): ISO from ClinVar PMID:36965478
- Sox11 (SRY-box transcription factor 11): ISO from ClinVar PMID:25741868
- Sptan1 (spectrin, alpha, non-erythrocytic 1): ISO from ClinVar PMID:25741868
- Taok1 (TAO kinase 1): ISO from ClinVar PMID:25741868
- Tbck (TBC1 domain containing kinase): ISO from ClinVar PMID:25741868
- Tmem161b (transmembrane protein 161B): ISO from ClinVar PMID:36669111
- Trio (trio Rho guanine nucleotide exchange factor): ISO from ClinVar PMID:25741868
- Trip12 (thyroid hormone receptor interactor 12): ISO from ClinVar PMID:25741868
- Zfp292 (zinc finger protein 292): ISO from ClinVar PMID:25741868
- Zswim6 (zinc finger, SWIM-type containing 6): ISO from ClinVar PMID:28492532

Genes annotated directly: ISO from ClinVar (14):
- Cacna1c (calcium voltage-gated channel subunit alpha1 C)
- Camk2a (calcium/calmodulin-dependent protein kinase II alpha)
- Camk2b (calcium/calmodulin-dependent protein kinase II beta)
- Gatad2b (GATA zinc finger domain containing 2B)
- Kat6a (lysine acetyltransferase 6A)
- Kdm5c (lysine demethylase 5C)
- Kmt2c (lysine methyltransferase 2C)
- Kmt5b (lysine methyltransferase 5B)
- Nfib (nuclear factor I/B)
- Pax5 (paired box 5)
- Slc6a1 (solute carrier family 6 member 1)
- Sptbn4 (spectrin, beta, non-erythrocytic 4)
- Zbtb18 (zinc finger and BTB domain containing 18)
- Zfp462 (zinc finger protein 462)

Further genes annotated to more specific terms (37):
- Nars1 (asparaginyl-tRNA synthetase 1)
- Nr4a2 (nuclear receptor subfamily 4, group A, member 2)
- Gamt (guanidinoacetate N-methyltransferase)
- Ankrd44 (ankyrin repeat domain 44)
- Tbr1 (T-box brain transcription factor 1)
- Ntng2 (netrin G2)
- Setd1b (SET domain containing 1B, histone lysine methyltransferase)
- Ube4a (ubiquitination factor E4A)
- Cnot3 (CCR4-NOT transcription complex, subunit 3)
- Ppp2ca (protein phosphatase 2 catalytic subunit alpha)
- Arpc4 (actin related protein 2/3 complex, subunit 4)
- Pak1 (p21 (RAC1) activated kinase 1)
- Far1 (fatty acyl CoA reductase 1)
- Foxp1 (forkhead box P1)
- Hecw2 (HECT, C2 and WW domain containing E3 ubiquitin protein ligase 2)
- Tnpo2 (transportin 2)
- Dhps (deoxyhypusine synthase)
- Rnu4-2 (RNA, U4 small nuclear 2)
- Cic (capicua transcriptional repressor)
- Gnb5 (G protein subunit beta 5)
- Tm4sf20 (transmembrane 4 L six family member 20)
- Bcl11b (BCL11 transcription factor B)
- Med16 (mediator complex subunit 16)
- Tiam1 (TIAM Rac1 associated GEF 1)
- Chd3 (chromodomain helicase DNA binding protein 3)
- Gabbr1 (gamma-aminobutyric acid type B receptor subunit 1)
- Tmem147 (transmembrane protein 147)
- Cacna1i (calcium voltage-gated channel subunit alpha1 I)
- Gria2 (glutamate ionotropic receptor AMPA type subunit 2)
- Nav3 (neuron navigator 3)
- Fbxw7 (F-box and WD repeat domain containing 7)
- Polr2a (RNA polymerase II subunit A)
- Setd2 (SET domain containing 2, histone lysine methyltransferase)
- Kat8 (lysine acetyltransferase 8)
- Tanc2 (tetratricopeptide repeat, ankyrin repeat and coiled-coil containing 2)
- Cdh18 (cadherin 18)
- Cct3 (chaperonin containing TCP1 subunit 3)
